Organism: Homo sapiens
Source: KEA3, PhosphoSitePlus 2021 library
Content: substrates from PhosphoSitePlus

Substrates (1):
HSPA5

Kinase: HSPA5 (heat shock protein family A (Hsp70) member 5)
